Organism: Escherichia coli K-12
Source: Gene Ontology annotations
Aspect: molecular function
Evidence codes: IBA biological aspect of ancestor; IDA direct assay; IEA electronic annotation

Genes annotated directly (4):
- roxA (50S ribosomal protein L16-arginine 3-hydroxylase): enables, IDA PMID:23103944; IBA
- ybiX (PKHD-type hydroxylase YbiX): enables, IEA
- tauD: enables, IEA
- glaH: enables, IEA

Further genes annotated to more specific terms (1):
- alkB (DNA oxidative demethylase)

GO term: 2-oxoglutarate-dependent dioxygenase activity
Catalysis of the reaction: A + 2-oxoglutarate + O2 = B + succinate + CO2. This is an oxidation-reduction (redox) reaction in which hydrogen or electrons are transferred from 2-oxoglutarate and one other donor, and one atom of oxygen is incorporated into each donor.
Identifier: GO:0016706
Synonyms: 2-oxoglutarate dioxygenase activity; oxidoreductase activity, acting on paired donors, with incorporation or reduction of molecular oxygen, 2-oxoglutarate as one donor, and incorporation of one atom each of oxygen into both donors
Parent terms: is a oxidoreductase activity, acting on paired donors, with incorporation or reduction of molecular oxygen; is a dioxygenase activity
Child terms with annotated genes: taurine dioxygenase activity (1); oxidative RNA demethylase activity (1); broad specificity oxidative DNA demethylase activity (1); peptidyl-arginine 3-dioxygenase activity (1); glutarate dioxygenase activity (1)
